Driver genes in STOMACH
Homo sapiens, IntOGen compendium of mutational cancer drivers

Parent terms: is a Cancer driver genes, all tumour types

Drivers (18):
- AKAP9 (A-kinase anchoring protein 9): loss of function, (9% of 45 samples, HARTWIG_WGS_STOMACH_2023)
- FAT3 (FAT atypical cadherin 3): loss of function, (9% of 45 samples, HARTWIG_WGS_STOMACH_2023)
- JAK1 (Janus kinase 1): loss of function, (4% of 45 samples, HARTWIG_WGS_STOMACH_2023)
- SMAD4 (SMAD family member 4): loss of function, (7% of 45 samples, HARTWIG_WGS_STOMACH_2023)
- KRAS (KRas proto-oncogene, GTPase): activating, (9% of 45 samples, HARTWIG_WGS_STOMACH_2023)
- FAT4 (FAT atypical cadherin 4): activating, (16% of 45 samples, HARTWIG_WGS_STOMACH_2023)
- APC (APC regulator of Wnt signaling pathway): loss of function, (11% of 45 samples, HARTWIG_WGS_STOMACH_2023)
- TP53 (tumor protein p53): loss of function, (62% of 45 samples, HARTWIG_WGS_STOMACH_2023)
- RB1 (RB transcriptional corepressor 1): loss of function, (9% of 45 samples, HARTWIG_WGS_STOMACH_2023)
- EP300 (EP300 lysine acetyltransferase): loss of function, (7% of 45 samples, HARTWIG_WGS_STOMACH_2023)
- KMT2D (lysine methyltransferase 2D): loss of function, (11% of 45 samples, HARTWIG_WGS_STOMACH_2023)
- AR (androgen receptor): loss of function, (4% of 45 samples, HARTWIG_WGS_STOMACH_2023)
- KMT2C (lysine methyltransferase 2C): loss of function, (9% of 45 samples, HARTWIG_WGS_STOMACH_2023)
- ASXL1 (ASXL transcriptional regulator 1): loss of function, (4% of 45 samples, HARTWIG_WGS_STOMACH_2023)
- NSD1 (nuclear receptor binding SET domain protein 1): loss of function, (9% of 45 samples, HARTWIG_WGS_STOMACH_2023)
- CDKN2A (cyclin dependent kinase inhibitor 2A): activating, (9% of 45 samples, HARTWIG_WGS_STOMACH_2023)
- MYH9 (myosin heavy chain 9): loss of function, (4% of 45 samples, HARTWIG_WGS_STOMACH_2023)
- CYLD (CYLD lysine 63 deubiquitinase): ambiguous mode, (11% of 45 samples, HARTWIG_WGS_STOMACH_2023)
